mbnl1
Homo sapiens, Harmonizome dataset GeneRIF Biological Term Annotations

muscleblind-like splicing regulator 1.  (NCBI Entrez Gene Database, 4154)

Set type: biological term
Association: gene-biological term associations from literature-supported statements describing functions of genes
Measurement: association by literature curation

Genes (9):
ITGA3 CELF1 DMPK INSR NKX2-5 RBFOX2 MBNL1 CELF2 MBNL2
